oligosaccharide metabolic process
Xenopus tropicalis, Gene Ontology annotations

The chemical reactions and pathways involving oligosaccharides, molecules with between two and (about) 20 monosaccharide residues connected by glycosidic linkages.

Identifier: GO:0009311
Synonyms: oligosaccharide metabolism
Parent terms: is a carbohydrate metabolic process
Child terms with annotated genes: disaccharide metabolic process (3); oligosaccharide biosynthetic process (5); oligosaccharide catabolic process (11)
Aspect: biological process
Evidence codes: IBA biological aspect of ancestor; IEA electronic annotation

Genes annotated directly (1):
- mogs (mannosyl-oligosaccharide glucosidase): acts upstream of or within, IEA

Genes annotated directly: involved in, IBA (12):
gla, naga, st6galnac3, st6galnac4, st6galnac5, st6galnac6, st8sia1, st8sia2, st8sia3, st8sia4, st8sia5, st8sia6

Further genes annotated to more specific terms (16):
- b3galt1 (Beta-1,3-galactosyltransferase 1)
- lct (lactase-phlorizin hydrolase)
- st6galnac1 (ST6 (alpha-N-acetyl-neuraminyl-2,3-beta-galactosyl-1,3)-N-acetylgalactosaminide alpha-2,6-sialyltransferase 1)
- neu3.3 (neuraminidase 3 (membrane sialidase) gene 3)
- neu1 (neuraminidase 1 (lysosomal sialidase))
- lct.2 (lactase, gene 2)
- neu4 (neuraminidase 4 (sialidase))
- LOC100494478 (di-N-acetylchitobiase)
- neu3 (sialidase 3 (membrane sialidase) gene 1)
- ctbs (chitobiase)
- man2c1 (mannosidase, alpha, class 2C, member 1)
- mpdu1 (mannose-P-dolichol utilization defect 1)
- treh (trehalase)
- neu3.2 (neuraminidase 3 (membrane sialidase) gene 2)
- mgat2 (mannosyl (alpha-1,6-)-glycoprotein beta-1,2-N-acetylglucosaminyltransferase)
- mgat2l (alpha-1,6-mannosyl-glycoprotein 2-beta-N-acetylglucosaminyltransferase like)
